Organism: Caenorhabditis elegans
Source: Gene Ontology annotations
Aspect: biological process
Evidence codes: IBA biological aspect of ancestor; IEA electronic annotation

Genes annotated directly (2):
- inos-1 (Inositol-3-phosphate synthase): involved in, IEA; IBA
- ttx-7: involved in, IEA

GO term: inositol biosynthetic process
The chemical reactions and pathways resulting in the formation of inositol, 1,2,3,4,5,6-cyclohexanehexol, a growth factor for animals and microorganisms.
Identifier: GO:0006021
Synonyms: inositol anabolism; inositol biosynthesis; inositol formation; inositol synthesis; vitamin Bh biosynthesis; vitamin Bh biosynthetic process
Parent terms: is a inositol metabolic process; is a polyol biosynthetic process
